# Cdk9 (cyclin dependent kinase 9)

Organism: Mus musculus
Source: TransmiR v3, ChIP-seq

Level 1: binding at a predicted promoter (34):
- mmu-mir-30c-1
- mmu-mir-695
- mmu-mir-3473c
- mmu-mir-7039
- mmu-mir-3960
- mmu-mir-8114
- mmu-mir-6236
- mmu-mir-546
- mmu-mir-6361
- mmu-mir-1946b
- mmu-mir-12188
- mmu-mir-2861
- mmu-mir-3473d
- mmu-mir-12192
- mmu-mir-484
- mmu-mir-8102
- mmu-mir-12186
- mmu-mir-9769
- mmu-mir-26a-2
- mmu-mir-7088
- mmu-mir-12191
- mmu-mir-6345
- mmu-mir-7671
- mmu-mir-7027
- mmu-mir-12197
- mmu-mir-5615-1
- mmu-mir-101c
- mmu-mir-1945
- mmu-mir-688
- mmu-mir-30e
- mmu-mir-6899
- mmu-mir-6902
- mmu-mir-5119
- mmu-mir-7666

Level 2: binding at a promoter supported by high-throughput data (89):
- mmu-mir-3092
- mmu-mir-7046
- mmu-mir-23a
- mmu-mir-3473e
- mmu-mir-6952
- mmu-mir-1902
- mmu-mir-6945
- mmu-mir-3473g
- mmu-mir-423
- mmu-mir-143
- mmu-mir-339
- mmu-mir-7078
- mmu-mir-7045
- mmu-let-7a-1
- mmu-mir-7669
- mmu-mir-709
- mmu-mir-6911
- mmu-mir-7654
- mmu-mir-6963
- mmu-mir-7054
- mmu-mir-5618
- mmu-mir-7665
- mmu-mir-207
- mmu-mir-1192
- mmu-mir-1958
- mmu-mir-697
- mmu-mir-1957a
- mmu-mir-301a
- mmu-mir-7652
- mmu-mir-145a
- mmu-mir-7074
- mmu-mir-6907
- mmu-mir-7026
- mmu-mir-6935
- mmu-mir-3084-2
- mmu-mir-1942
- mmu-mir-7090
- mmu-mir-3971
- mmu-mir-3061
- mmu-mir-6976
- mmu-mir-6905
- mmu-mir-3084-1
- mmu-mir-6991
- mmu-mir-1982
- mmu-mir-7670
- mmu-mir-6997
- mmu-mir-6948
- mmu-mir-3154
- mmu-mir-1938
- mmu-mir-763
- mmu-mir-706
- mmu-mir-8094
- mmu-mir-6934
- mmu-mir-199b
- mmu-mir-28a
- mmu-mir-1893
- mmu-mir-3535
- mmu-mir-6920
- mmu-mir-21a
- mmu-let-7d
- mmu-mir-7648
- mmu-mir-7075
- mmu-mir-7a-1
- mmu-mir-34c
- mmu-mir-7082
- mmu-mir-1894
- mmu-mir-7237
- mmu-mir-22
- mmu-mir-34b
- mmu-mir-6975
- mmu-mir-5122
- mmu-mir-214
- mmu-mir-744
- mmu-mir-7031
- mmu-mir-6901
- mmu-mir-6995
- mmu-mir-24-2
- mmu-mir-155
- mmu-let-7f-1
- mmu-mir-7073
- mmu-mir-27a
- mmu-mir-5125
- mmu-mir-6951
- mmu-mir-199a-2
- mmu-mir-7043
- mmu-mir-7655
- mmu-mir-3064
- mmu-mir-6984
- mmu-mir-7077
